Cell type: Tissue resident memory T(TRM) cell, Lung, Lung Adenocarcinoma
Species: Homo sapiens
Database: CellMarker 2.0
Papers: Single-cell transcriptome analysis revealed a suppressive tumor immune microenvironment in EGFR mutant lung adenocarcinoma. Journal for immunotherapy of cancer 2022 (PMID 35140113)
Tissue: Lung
Condition: Lung Adenocarcinoma

Marker genes (1):
- ITGAE (integrin subunit alpha E): reported as CD103; experiment (PMID 35140113)
